# CATION CHANNEL COMPLEX

Organism: Homo sapiens
Source: Enrichr library COMPARTMENTS Curated 2025
Set type: proteins located in a subcellular compartment
Resource: https://compartments.jensenlab.org/Search

Genes (215):
RYR2, HTR3A, GRIN3B, KCNN4, SCNN1A, PTK2B, CALM2, KCNJ2, SCN3A, SCN1A, KCNV2, CATSPER4, CATSPERD, SCN4B, CATSPERH, KCNA10, CACNG2, KCNN1, CATSPERT, TRPC7, GRIA2, SCN1B, CALM3, KCNG4, KCNMB4,
KCNAB1, KCNQ2, SMDT1, KCNA6, CACNG5, KCNG3, CACNA2D1, CATSPERQ, LRRC55, CALM1, MICU3, KCNAB3, FKBP1B, KCNB1, KCNK4, PRKCA, KCNF1, CATSPERB, CACNG6, GPRIN1, TRPC1, HCN4, KCNIP2, KCNH5, SCN8A,
VWC2, DPP10, PKD1L1, EFCAB9, GRIK5, CACNA1G, GRIN2B, PKD1, KCNMB3, KCND3, KCNJ14, KCNE1, CCDC51, CACNB4, ATP2A1, KCNIP1, CNIH3, SCNN1B, GRIN2C, KCNG1, ABCC8, CATSPER2, CACNA2D2, KCNJ3, MCU,
GRIN2A, KCNMA1, KCNAB2, GRIA1, CACNA1H, KCNH2, CNGA4, SHISA9, KCNA5, KCNE3, HSPA2, GRIK3, TRPC6, KCNJ5, KCNIP3, LRRC26, AKAP6, KCND1, KCNK1, HCN1, KCNE4, SCN3B, LRRC38, HTR3C, CASQ2,
SCNN1D, SCN2B, CATSPER1, OLFM2, PDE4D, SCN4A, CNTNAP2, MCUB, RYR3, HCN3, HCN2, TRPC4, CACNA1B, KCNH1, CACNB3, KCNG2, KCNS3, PKD2L1, ABCB8, KCNE2, TRPC5, CACNG8, KCNJ16, KCNB2, KCNA3,
KCNJ6, CACNA2D3, ABCC9, KCNH4, HTR3D, KCNMB1, CATSPERE, CACHD1, CACNA1C, CATSPER3, KCNE5, SHISA6, CACNB2, CACNA1F, CATSPERG, CACNG4, CACNA1S, GRIA3, CACNB1, STAC3, KCNC2, HTR3B, KCND2, KCNV1, KCNIP4,
CACNA1A, SCN11A, HTR3E, KCNC3, KCNA7, KCNS1, RYR1, KCNQ3, SCNN1G, JAML, VWC2L, PKD1L3, CACNG7, KCNJ8, KCNA1, CNIH2, SCN5A, GRIK4, SCN10A, KCNQ4, KCNQ5, UNC80, LLGL1, GRIN3A, ORAI1,
CACNG3, KCNJ4, KCNQ1, CACNA2D4, AKAP9, CNGA3, CNGB1, ENTHD1, SCN7A, GRIA4, PRKD2, PTPRA, GRIK1, KCNS2, TRPM4, KCNA2, KCNA4, KCNK6, TRPC3, SCN9A, CNGA2, CNGA1, ASPH, CATSPERZ, KCNJ11,
PDE4B, CACNA1D, CACNG1, KCNC1, DPP6, ABHD6, MICU1, CNGB3, SCN2A, MICU2, KCNC4, SHISA8, LRRC52, GRIN2D, CACNA1E
